5'-flap endonuclease activity
Xenopus laevis, Gene Ontology annotations

Catalysis of the cleavage of a 5' flap structure in DNA, but not other DNA structures; processes the 5' ends of Okazaki fragments in lagging strand DNA synthesis.

Identifier: GO:0017108
Synonyms: 5' flap endonuclease activity
Parent terms: is a DNA endonuclease activity, producing 5'-phosphomonoesters; is a flap endonuclease activity
Aspect: molecular function
Evidence codes: IDA direct assay; IEA electronic annotation; ISS sequence or structural similarity

Genes annotated directly (4):
- dna2.S (DNA replication helicase/nuclease 2 S homeolog): enables, ISS
- fen1.L (flap structure-specific endonuclease 1 L homeolog): enables, IDA PMID:9852084; IEA
- fen1.S (flap structure-specific endonuclease 1 S homeolog): enables, IDA PMID:9852084; IEA
- slx1a.L (SLX1 homolog A, structure-specific endonuclease subunit L homeolog): enables, IEA
